Organism: Macaca mulatta
Source: Gene Ontology annotations
Aspect: molecular function
Evidence codes: IBA biological aspect of ancestor; IEA electronic annotation

Genes annotated directly (1):
- PSMC2 (proteasome 26S subunit, ATPase 2): enables, IBA; IEA

Genes annotated directly: enables, IBA (7):
F7ALC4, F7HHF9, PSMC1, PSMC3, PSMC4, PSMC5, PSMC6

GO term: proteasome-activating activity
Catalysis of the reaction: ATP + H2O = ADP + phosphate, which promotes unfolding of protein substrates, and channel opening of the core proteasome.
Identifier: GO:0036402
Synonyms: ATPase involved in positive regulation of proteasomal protein catabolic process; proteasomal ATPase activity; proteasome-activating ATPase activity
Parent terms: is a polypeptide conformation or assembly isomerase activity; is a ATP-dependent activity
